GO term: negative regulation of insulin-like growth factor receptor signaling pathway
Species: Bos taurus
Database: Gene Ontology annotations
Description: Any process that stops, prevents, or reduces the frequency, rate or extent of insulin-like growth factor receptor signaling.
Identifier: GO:0043569
Synonyms: down regulation of insulin-like growth factor receptor signaling pathway; down-regulation of insulin-like growth factor receptor signaling pathway; downregulation of insulin-like growth factor receptor signaling pathway; negative regulation of IGF receptor signaling pathway; negative regulation of IGF receptor signalling pathway; negative regulation of insulin-like growth factor receptor signalling pathway
Parent terms: is a negative regulation of signal transduction; is a regulation of insulin-like growth factor receptor signaling pathway
Regulates: negatively regulates insulin-like growth factor receptor signaling pathway
Aspect: biological process
Evidence codes: IBA biological aspect of ancestor; IEA electronic annotation; ISS sequence or structural similarity

Genes annotated directly (5):
- CILP (cartilage intermediate layer protein): involved in, IEA
- INPPL1 (inositol polyphosphate phosphatase like 1): involved in, IBA
- NKX3-1 (NK3 homeobox 1): involved in, ISS
- BMP5 (bone morphogenetic protein 5): involved in, IEA
- IGFBP5 (insulin like growth factor binding protein 5): involved in, IEA
